Organism: Homo sapiens
Source: Enrichr library PFOCR Pathways 2023
Set type: genes read from a pathway figure of a published paper
Resource: https://pfocr.wikipathways.org/

Genes (10):
CDC42, PAK2, PAK1, CDC42EP4, SEPTIN7, ARHGDIA, LIMK1, PAK3, CDC42EP3, LIMK2

Set: PMC4600637 F1
Study: PMC4600637
